Organism: Homo sapiens
Source: ChEA3 tissue library, colon
Content: genes co-expressed with the factor in samples of this tissue

Co-expressed genes (300):
GPHRA THAP2 CTD-2207O23.12 TM2D1 ZBTB21 PELO KLHL11 NOP58 EMC3-AS1 PAQR3 RP11-488C13.1 ARSB DYM CAPN7 AOC4P SPIN4 BLTP3A JAK2 HECTD2 ANKRD34A CCAR1 CCDC134 NDUFS7 EVC RBMX
RP11-116O11.2 COMP TRO ZXDA WBP1 FBXL9P ZNF75A RBM48 FOXJ2 SNURF UBAP2 MTND4LP3 RP11-701H24.9 BECN1P2 NFU1 C12orf57 MSL2 WDFY2 IFT57 B9D1 RP11-524L6.3 POU2F1 AC007557.5 HIGD1AP15 CDC37L1
TPO GU182343.7 NOP56 CTD-2127O16.2 SNRPGP16 KLF15 SSR3 RP11-303G3.10 RP11-359P18.2 RP11-351N4.4 RP11-841C19.4 SHC3 GNG5P5 ADGRF3 OR4R1P RP6-14C6.3 RP5-837O21.8 YRDCP3 AC011233.2 RP1-81D8.6 RP11-373F14.1 RP11-157F24.1 RP11-17E15.1 RP11-686N4.1 RP11-492O8.1
RP11-301M17.1 RP11-362A1.2 RP3-495O10.1 CTB-31C7.3 RP11-474L11.3 MUS81 RP11-500K19.2 ATP6V0CP2 RPL36P1 CTC-281M20.3 AC010141.1 RP13-359K18.1 RP11-359P18.5 RP11-339A11.3 AZU1P1 RP11-281H11.2 RP11-441G8.1 TRIM60P5Y MTND3P24 RP11-362M19.1 RP11-693N9.1 RP11-29A2.1 RP11-1437A8.7 RP11-23E10.7 GU182360.3
RP6-166C19.22 AP000457.2 H2ACP1 RP13-146A14.1 RP4-655L22.5 NDUFA5P7 RP11-213L8.1 RP11-552E4.4 RP11-726G23.6 RP11-790L1.3 SNRPFP3 RP11-5K16.3 AB019438.66 AC004866.1 AC005042.1 AC005176.1 AC005176.3 AC006133.3 AC006499.9 AC007274.5 AC007322.5 AC008622.1 AC008641.1 AC009121.1 AC010154.2
AC010518.3 AC011380.1 AC012363.1 AC015818.6 AC016734.1 AC018902.1 AC022210.1 AC023274.4 AC026449.1 AC055866.1 AC063956.1 AC063956.2 AC069157.1 AC069499.1 AC073130.2 AC097463.2 AC098784.1 AC104581.1 AC105009.1 AC137675.1 AF196972.10 AL049872.1 AL135842.1 AL138751.1 AL158839.1
AL162426.1 AL356135.1 AP000350.8 AP001888.1 BTG4P1 CDY12P CDY13P CDY15P CDY8P CH17-184J24.2 CH17-184J24.3 CH17-184J24.4 CH17-184J24.5 CH17-220P3.1 CH17-220P3.2 CH17-220P3.3 CH17-223I5.7 CR759815.1 CR847794.1 CT476828.1 CT476828.10 CT476828.12 CT476828.13 CT476828.14 CT476828.15
CT476828.16 CT476828.17 CT476828.18 CT476828.19 CT476828.2 CT476828.23 CT476828.24 CT476828.25 CT476828.3 CT476828.4 CT476828.6 CT476828.7 CT476828.8 CT476828.9 CTA-125H2.3 CTD-2057D4.2 CTD-2151L9.2 CTD-2194M22.1 CTD-2526L21.2 CTD-3093M3.1 CYP3A137P CYP3A54P DEFB105B DEFB113 DNAJC19P2
FAM90A22 GNG5P1 GPM6BP1 GPM6BP2 GPM6BP3 GU182338.2 GU182339.6 GU182343.5 GU182351.11 GU182354.3 GU182358.3 HLA-DQB3 HLA-N HPRT1P3 HSFY7P HSFY8P IGHD1-1 IGHD1-14 IGHD1-20 IGHD1-26 IGHD1-7 IGHD1OR15-1A IGHD1OR15-1B IGHD2-21 IGHD2OR15-2A
IGHD2OR15-2B IGHD3OR15-3A IGHD3OR15-3B IGHD4-11 IGHD4-17 IGHD4-23 IGHD4-4 IGHD4OR15-4A IGHD4OR15-4B IGHD5-12 IGHD5-18 IGHD5-24 IGHD5-5 IGHD5OR15-5A IGHD5OR15-5B IGHD6-13 IGHD6-19 IGHD6-25 IGHD6-6 IGHD7-27 IGHV1OR16-2 IGHVII-1-1 IGHVII-15-1 IGHVII-46-1 IGHVII-49-1
IGHVII-62-1 IGHVII-67-1 IGHVIII-22-2 IGHVIII-25-1 IGHVIII-26-1 IGHVIII-5-2 IGHVIII-67-2 IGHVIII-67-3 IGKV3-34 IGKV3D-34 IGLV3-31 KRT18P53 KRTAP19-10P KRTAP19-11P KRTAP19-9P KRTAP9-10P MTCO1P44 MTCO3P46 MTND1P1 MTND2P3 MTND4LP25 NMTRS-TGA3-1 OR4X7P OR8I4P PNPLA4P1
PRAMEF28P PRELID3BP2 RBBP4P6 REXO1L10P REXO1L11P RP1-197O17.3 RP1-66C13.1 RP1-66C13.2 RP11-1118M6.2 RP11-1236K1.11 RP11-139F9.1 RP11-144A16.4 RP11-145M9.2 RP11-147B8.3 RP11-157B13.1 RP11-157B13.10 RP11-157B13.14 RP11-22K10.1 RP11-23E10.5 RP11-248E9.4 RP11-27G13.5 RP11-295P22.3 RP11-296L20.1 RP11-309H21.4 RP11-31A23.1

Transcription factor: ZXDB (zinc finger X-linked duplicated B)
